# central tolerance induction

Organism: Canis lupus familiaris
Source: Gene Ontology annotations
Aspect: biological process
Evidence codes: IEA electronic annotation

Tolerance induction in the central lymphoid organs: the thymus and bone marrow.

Genes annotated directly (1):
- FOXJ1 (forkhead box J1): involved in, IEA

Further genes annotated to more specific terms (1):
- AIRE (autoimmune regulator)

Identifier: GO:0002508
Parent terms: is a tolerance induction
Child terms with annotated genes: central tolerance induction to self antigen (1)
